# Endothelial cell, Choroid

Organism: Mus musculus
Source: CellMarker 2.0
Tissue: Choroid
Condition: normal

Marker genes (2):
- Cdh5 (cadherin 5): experiment (PMID 32268117)
- Pecam1 (platelet/endothelial cell adhesion molecule 1): experiment (PMID 32268117)

Cell Ontology: CL:0000115
Papers: Single-Cell RNA Sequencing Maps Endothelial Metabolic Plasticity in Pathological Angiogenesis. Cell metabolism 2020 (PMID 32268117)
